Organism: Homo sapiens
Source: Harmonizome dataset PFOCR Pathway Figure Associations 2024
Set type: pathway
Association: protein-pathway associations extracted from figures in published literature
Measurement: association by literature curation

Genes (8):
ASNS ATF4 KRAS LCK SLC1A3 SLC25A13 SLC25A22 ZBTB1

Set: PMC10497558__F6
Aspartate metabolism in solid tumor (Pathway Figure Optical Character Recognition, )
Study: PMC10497558
Link: https://pfocr.wikipathways.org/figures/PMC10497558__F6.html
